# PMC7427672 F1

Organism: Homo sapiens
Source: Enrichr library PFOCR Pathways 2023
Set type: genes read from a pathway figure of a published paper
Resource: https://pfocr.wikipathways.org/

Genes (20):
MBTPS2, SERPINF1, PLOD2, MESD, CREB3L1, SP7, COL1A1, SEC24D, WNT1, PPIB, TMEM38B, CRTAP, SPARC, COL1A2, FKBP10, BMP1, IFITM5, PLS3, SERPINH1, P3H1

Study: PMC7427672
